Organism: Mus musculus
Source: miEAA, GO Annotations indirect mature

microRNAs (45):
- mmu-miR-106a-5p
- mmu-miR-106b-5p
- mmu-miR-1195
- mmu-miR-129-5p
- mmu-miR-17-5p
- mmu-miR-185-5p
- mmu-miR-1894-5p
- mmu-miR-1896
- mmu-miR-1964-5p
- mmu-miR-20a-5p
- mmu-miR-20b-5p
- mmu-miR-3066-5p
- mmu-miR-3068-5p
- mmu-miR-3070-2-3p
- mmu-miR-3070-3p
- mmu-miR-3071-5p
- mmu-miR-3083-5p
- mmu-miR-3089-5p
- mmu-miR-3097-3p
- mmu-miR-329-3p
- mmu-miR-340-5p
- mmu-miR-344d-3p
- mmu-miR-344e-3p
- mmu-miR-3473a
- mmu-miR-3473b
- mmu-miR-3473c
- mmu-miR-3474
- mmu-miR-350-3p
- mmu-miR-362-3p
- mmu-miR-380-5p
- mmu-miR-410-3p
- mmu-miR-412-5p
- mmu-miR-466f-3p
- mmu-miR-466i-3p
- mmu-miR-5114
- mmu-miR-5119
- mmu-miR-5135
- mmu-miR-532-3p
- mmu-miR-539-5p
- mmu-miR-669n
- mmu-miR-709
- mmu-miR-717
- mmu-miR-804
- mmu-miR-882
- mmu-miR-93-5p

microRNA set: RNA cap binding (GO:0000339)
